microRNA set: Nxph1
Species: Mus musculus
Database: miEAA, miRTarBase mature

microRNAs (2):
- mmu-miR-743a-3p
- mmu-miR-743b-3p
